Relations of Homo sapiens ZC3H4 in curated interaction databases, through Pathway Commons

ZC3H4 interacts with ACTC1 (BioGRID) [PMID 30890647]; AIF1 (BioGRID) [PMID 33961781]; ANAPC15 (BioGRID) [PMID 33961781]; ANKRD50 (BioGRID) [PMID 33961781]; AR (IntAct/BioGRID) [PMID 33640491]; ARL16 (BioGRID) [PMID 35844135]; ATF1 (BioGRID) [PMID 35271311]; AURKB (IntAct/BioGRID) [PMID 32707033]; BACE2 (BioGRID) [PMID 33961781]; BAP1 (BioGRID) [PMID 35446349]; BMI1 (BioGRID) [PMID 24457600]; BRD2 (BioGRID) [PMID 36736316]; BRD3 (BioGRID) [PMID 31753913]; BRD4 (BioGRID) [PMID 35987950]; BRD7 (BioGRID) [PMID 30940648]; CAPN1 (BioGRID) [PMID 33961781]; CAPN13 (IntAct/BioGRID) [PMID 28514442, 33961781]; CBX3 (BioGRID) [PMID 34079125]; CDC42 (IntAct/BioGRID) [PMID 26496610]; CDK11A (BioGRID) [PMID 36736316]; CDK11B (BioGRID) [PMID 36736316]; CELF1 (BioGRID) [PMID 29395067]; CFAP141 (BioGRID) [PMID 33961781]; CFAP298 (BioGRID) [PMID 35271311]; CPSF6 (BioGRID) [PMID 35271311].
ZC3H4 interacts with CSNK2A1 (IntAct/BioGRID) [PMID 32707033, 35325203, 36736316]; CSNK2A2 (IntAct/BioGRID) [PMID 32707033, 36736316]; CSNK2A3 (BioGRID) [PMID 36736316]; CSNK2B (BioGRID) [PMID 35271311, 35325203]; CUL3 (BioGRID) [PMID 35563538]; CYCS (BioGRID) [PMID 33961781]; DBN1 (BioGRID) [PMID 22939629]; DBX2 (BioGRID) [PMID 33961781]; DDX55 (BioGRID) [PMID 33961781]; DHX40 (BioGRID) [PMID 34079125]; DOT1L (BioGRID) [PMID 35850772]; DPM2 (BioGRID) [PMID 33961781]; DYNC1H1 (BioGRID) [PMID 22939629]; EFCAB13 (BioGRID) [PMID 33961781]; EFTUD2 (BioGRID) [PMID 28515276]; EGFR (BioGRID) [PMID 28065597]; EHHADH (BioGRID) [PMID 33961781]; ELAVL1 (BioGRID) [PMID 29395067]; EP300 (BioGRID) [PMID 33742100]; ERLEC1 (BioGRID) [PMID 33961781]; EZH1 (BioGRID) [PMID 33961781]; EZH2 (BioGRID) [PMID 27634302]; FLNB (BioGRID) [PMID 22939629]; FURIN (BioGRID) [PMID 33961781]; FUS (BioGRID) [PMID 35271311].
ZC3H4 interacts with FZR1 (BioGRID) [PMID 33306668]; GABARAP (IntAct) [PMID 20562859]; GAGE2D (BioGRID) [PMID 33961781]; GAGE5 (BioGRID) [PMID 33961781]; GAGE8 (BioGRID) [PMID 33961781]; H2BC21 (IntAct/BioGRID) [PMID 30021884]; H3C1 (IntAct/BioGRID) [PMID 29568061]; H3C10 (IntAct/BioGRID) [PMID 29568061]; H3C11 (IntAct/BioGRID) [PMID 29568061]; H3C12 (IntAct/BioGRID) [PMID 29568061]; H3C2 (IntAct/BioGRID) [PMID 29568061]; H3C3 (IntAct/BioGRID) [PMID 29568061]; H3C4 (IntAct/BioGRID) [PMID 29568061]; H3C6 (IntAct/BioGRID) [PMID 29568061]; H3C7 (IntAct/BioGRID) [PMID 29568061]; H3C8 (IntAct/BioGRID) [PMID 29568061]; HMGN3 (IntAct/BioGRID) [PMID 30021884]; HNRNPA1 (BioGRID) [PMID 34079125]; HNRNPL (BioGRID) [PMID 35271311]; HTRA4 (IntAct/BioGRID) [PMID 28514442]; IFI27L1 (BioGRID) [PMID 33961781]; IFI6 (BioGRID) [PMID 33961781]; JMJD6 (IntAct/BioGRID) [PMID 28514442, 33961781]; LIN28A (IntAct) [PMID 34816099]; LINC02910 (BioGRID) [PMID 33961781].
ZC3H4 interacts with LRRC31 (BioGRID) [PMID 33005030]; MAGEB2 (BioGRID) [PMID 33961781]; MALL (BioGRID) [PMID 33961781]; MAPKAPK2 (BioGRID) [PMID 33961781]; MEN1 (BioGRID) [PMID 35850772]; MIF (BioGRID) [PMID 35271311]; MRPL45 (BioGRID) [PMID 22939629]; MRPS11 (IntAct/BioGRID) [PMID 28514442]; MTARC1 (BioGRID) [PMID 22939629]; MTERF3 (BioGRID) [PMID 32877691]; MYC (BioGRID) [PMID 35013218, 36424410]; MYCN (BioGRID) [PMID 35013218]; NAA40 (BioGRID) [PMID 33916271]; NEK7 (IntAct/BioGRID) [PMID 32707033]; NTRK1 (BioGRID) [PMID 25921289]; NUP50 (BioGRID) [PMID 34079125]; OBSL1 (BioGRID) [PMID 24711643]; PAF1 (BioGRID) [PMID 22939629]; PDCD4 (BioGRID) [PMID 29395067]; PDGFB (IntAct/BioGRID) [PMID 28514442]; PEA15 (BioGRID) [PMID 33961781]; POLR2A (BioGRID) [PMID 35325203]; PPP1CC (BioGRID) [PMID 30344098]; PRKN (BioGRID) [PMID 35987950]; PRMT1 (BioGRID) [PMID 34728620].
ZC3H4 interacts with PSENEN (BioGRID) [PMID 33961781]; PSMA2 (BioGRID) [PMID 22939629]; PTP4A3 (BioGRID) [PMID 33961781]; PURG (BioGRID) [PMID 33961781]; RAD18 (BioGRID) [PMID 31076518]; RBM14 (BioGRID) [PMID 35271311]; RBM45 (IntAct/BioGRID) [PMID 26979993]; RBM4B (BioGRID) [PMID 33961781]; RC3H1 (BioGRID) [PMID 26170170]; RIGI (BioGRID) [PMID 32513696]; RNF113A (BioGRID) [PMID 35819319]; RNF2 (BioGRID) [PMID 24457600]; RPL13A (BioGRID) [PMID 33961781]; RSPH9 (IntAct/BioGRID) [PMID 26186194, 28514442, 33961781]; SAA1 (BioGRID) [PMID 33961781]; SDHA (BioGRID) [PMID 22939629]; SDHAP2 (BioGRID) [PMID 33961781]; SHMT1 (BioGRID) [PMID 22939629]; SLC25A10 (BioGRID) [PMID 22939629]; SMG7 (BioGRID) [PMID 29395067]; SNRNP40 (BioGRID) [PMID 37689310]; SNRNP70 (BioGRID) [PMID 29802200]; SNRPA (BioGRID) [PMID 35271311]; SNRPB (BioGRID) [PMID 35271311]; SQSTM1 (BioGRID) [PMID 30581152].
ZC3H4 interacts with SSRP1 (BioGRID) [PMID 35271311]; STAU1 (BioGRID) [PMID 36232890]; SUPT5H (BioGRID) [PMID 29395067, 35271311]; TERF2IP (BioGRID) [PMID 34079125]; TIPARP (BioGRID) [PMID 35439318]; TMEM14B (BioGRID) [PMID 33961781]; TNIP2 (BioGRID) [PMID 27609421]; TOP1 (BioGRID) [PMID 35271311]; TP53BP1 (IntAct/BioGRID) [PMID 29656893]; TPX2 (BioGRID) [PMID 33961781]; TRIM67 (BioGRID) [PMID 36215168]; TUBA8 (BioGRID) [PMID 33961781]; TUFM (BioGRID) [PMID 32877691]; UQCR11 (BioGRID) [PMID 33961781]; USP28 (BioGRID) [PMID 22939629]; VIRMA (BioGRID) [PMID 29507755]; WDR82 (IntAct/BioGRID) [PMID 24981860, 33767452, 35325203]; WIZ (BioGRID) [PMID 22939629]; XRCC6 (BioGRID) [PMID 30585729]; XRN2 (BioGRID) [PMID 29395067]; ZC3H18 (BioGRID) [PMID 29298432]; ZFP41 (IntAct/BioGRID) [PMID 26186194, 28514442, 33961781]; ZNF24 (BioGRID) [PMID 33961781]; ZNF677 (BioGRID) [PMID 33961781]; ZRANB1 (BioGRID) [PMID 35944360].